Warburg micro syndrome
Danio rerio, Alliance of Genome Resources disease annotations

A syndrome characterized by severe intellectual disability, microcephaly, congenital cataract, microcornea, microphthalmia, agenesis or hypoplasia of the corpus callosum and hypogenitalism.

Identifier: DOID:0060237
Synonyms: micro syndrome; polyneuropathy, ocular abnormalities and neuronal vacuolation; WARBM; Warburg Sjo Fledelius syndrome
Parent terms: is a autosomal recessive disease; is a intellectual disability; is a microcephaly; is a hypogonadism; is a syndrome; is a optic atrophy; is a cataract; is a Multiple Abnormalities
Child terms with annotated genes: Warburg micro syndrome 1 (1); Warburg micro syndrome 2 (1); Warburg micro syndrome 3 (2); Warburg micro syndrome 4 (1)
Evidence codes: IEA electronic annotation

Associated genes (2):
- rab3gap1 (RAB3 GTPase activating protein subunit 1): implicated via orthology, IEA based on Rab3GAP1 (Dme)
- rab3gap2 (RAB3 GTPase activating protein subunit 2 (non-catalytic)): implicated via orthology, IEA based on Rab3-GAP (Dme)

Further genes annotated to more specific terms (3):
rab18a, tbc1d20, rab18b
